histiocytosis
Rattus norvegicus, Rat Genome Database disease ontology annotations

A lymphatic system disease that is characterized by an excessive number of histiocytes.

Identifier: DOID:3405
Synonyms: chronic histiocytosis X; Hand Schuller Christian disease; histiocytoses
Parent terms: is a lymphatic system disease
Child terms with annotated genes: malignant histiocytic disease (5); Langerhans-cell histiocytosis (1); non-Langerhans-cell histiocytosis (30)
Evidence codes: ISO sequence orthology

Genes annotated directly (4):
- Dars2 (aspartyl-tRNA synthetase 2 (mitochondrial)): ISO from ClinVar PMID:17384640
- Phip (PHIP subunit of CUL4-Ring ligase complex): ISO from ClinVar PMID:25741868
- Slc29a3 (solute carrier family 29 member 3): ISO from CTD PMID:22238637
- Vwf (von Willebrand factor): ISO from ClinVar PMID:20492463

Further genes annotated to more specific terms (34):
Abcb7, Abl1, Apoe, Braf, Cd163, Cdc42, Col5a2, Dclre1c, Elp1, Havcr2, Ido1, Il18, Il1rl1, Il33, Itpr1, Jak2, Lipa, Mlph, Myo5a, Npc1, Npc2, Nras, Prf1, Rab27a, Rag1,
Rag2, Ranbp2, Rc3h1, Rcbtb2, Smpd1, Stat3, Stx11, Stxbp2, Unc13d
